# mmu-miR-876-5p

Organism: Mus musculus
Source: RegNetwork

Targets (263):
Marchf3, Itm2a, Rabl3, Ide, Arrdc3, Prune2, Rnf180, Ciart, Zfhx2, Xlr4b, Lrrc4c, BC003331, Erlec1, Gabrb2, Ogt, Hycc1, Ppfia3, Tnip1, Nap1l3, Slc36a2, Hells, Lhx9, Bicd2, Eif1b, Pik3cb,
Mup2, Psd3, Srgap2, Pacsin2, Sf3b1, Mtdh, Ociad1, Fmn1, Nfia, Rhebl1, Lrrk2, Stk11, Hsd11b1, Hs6st2, Atp10a, Mtmr3, Acbd7, Mtmr4, Myot, Aldh8a1, Mllt3, Pkn2, Rps6ka6, Mag, Limk2,
Abracl, Clec14a, Mup3, Sugt1, Baiap2, Clip3, Ptp4a2, Pdzd2, Cercam, Stx8, Liph, Acvr1b, Tent4a, Sema6a, Pgrmc1, Cep97, Dcaf8, Crtc2, Elf4, Cacna2d1, Popdc1, Fhip1b, Nphs1, Hipk4, Sbf2,
Bhlhe22, Krt23, Mbnl1, Pon2, Cd1d2, Ar, Ust, Faxc, Map2, Zbtb10, Lipa, Abcc4, Niban1, Arfip1, Qdpr, Crmp1, Eme1, Slc35a1, A530006G24Rik, Jade1, Zfp143, Myo5a, Slc17a2, Cdc27, Slc32a1,
Hacd2, Fbxl15, Swt1, Zdhhc21, Pcnx1, Nrp1, Selenot, Wdr33, Ptpra, Tbata, Atxn1, Timd4, Trim44, Snhg11, Lysmd2, Wac, Pus3, Lrfn5, Sp2, Klhl4, Slc43a2, Pou6f2, 1700030K09Rik, Lmnb1, Ltf,
Tmtc3, Virma, Mat2a, Mmp16, 4930522H14Rik, Stag2, Xkr4, Tm2d2, Taf4, Vstm2b, Cyb5b, Zfp148, Atf2, Snrk, Erc1, Anxa3, Exoc6b, Dync1i1, Jarid2, Itgav, Bmal1, Dcc, Pcdh7, Ctbp2, Efhc1,
Ppp1ca, E330018D03Rik, Camk2a, Gadd45a, Fbxo33, Ptprk, Afg3l1, Eif5b, Il4ra, Wiz, Rhobtb1, Rprd2, Poli, Sh3bp5, Grhl1, Crispld1, Elavl2, Maneal, Smarca1, Mup11, Hinfp, Ihh, Wdr6, Dmc1, Fbxo3,
Sec62, Bcl2, Appbp2, Cnbp, Hoxc13, Slc6a1, Mup1, Foxm1, Mrpl17, Vps54, Nap1l1, Entrep3, Calm2, Gm11426, Foxa2, Tesk1, Arhgef25, Gnb4, Zfp617, Dcx, Cnot6, Acsl4, Iqcf3, Dnajb12, Yae1d1,
Nxph4, Ccdc178, Unc5c, Ccdc70, Sh3bgrl, Ptpn2, Atf7ip, Fam114a2, Col19a1, Adamts4, Pdxdc1, Ankrd11, Cdc42ep3, Glra2, Tgfbr1, Aplp1, Tesk2, Suclg1, Ubap2l, Il6, Vsig4, Fam53c, Spag4, Ptchd1, Igf2bp1,
Klhdc10, Tsc22d2, Creg1, Vim, Trpm4, Onecut2, Ank, Palmd, Gtpbp3, Prkaa2, Rnf185, Gad2, Xlr4c, Thap11, Fgf14, Pax6, Opn3, Poglut1, Scpep1, C1qtnf2, Cd53, Sorbs2, Cep170, St8sia4, Sephs1,
Nrn1, Mad2l1, Ank2, Elavl1, Mef2c, Zgrf1, Sgtb, Zfp865, Srek1, Zfp638, Zfp606, Slc4a7, Meikin
